# spastic diplegia

Organism: Homo sapiens
Source: GenCC gene-disease validity submissions

Genes (1):
- ALK (ALK receptor tyrosine kinase): moderate (autosomal dominant, PanelApp Australia) PMID:32989326

Identifier: MONDO:0001167
